# negative regulation of fibroblast growth factor production

Organism: Gallus gallus
Source: Gene Ontology annotations
Aspect: biological process
Evidence codes: IEA electronic annotation

Any process that decreases the rate, frequency or extent of the appearance of a fibroblast growth factor due to biosynthesis or secretion following a cellular stimulus, resulting in an increase in its intracellular or extracellular levels.

Genes annotated directly (1):
- RGCC (regulator of cell cycle): involved in, IEA

Identifier: GO:0090272
Parent terms: is a negative regulation of cytokine production; is a regulation of fibroblast growth factor production
Regulates: negatively regulates fibroblast growth factor production
